# TBA (M41.2)

Organism: Homo sapiens
Source: Blood transcription modules (Li and others, 2014)

Genes (14):
ERBB4, OBSL1, PEG3, MTMR8, SLC17A1, SLC7A11, DEFA5, TUBB4A, ADCYAP1, GFRA3, IFNA14, GRID2, POU4F2, MAGEA12
